# GOBP_GLUCOCORTICOID_BIOSYNTHETIC_PROCESS

Organism: Homo sapiens
Source: MSigDB 2026.2.Hs, GO biological process

glucocorticoid biosynthetic process

Members (18):
CYP11B2, REST, BMP2, POMC, CYP11A1, MC2R, DKK3, CYP21A2, H6PD, WNT4, BMP5, NR5A2, STAR, CYP17A1, SERPINA6, CYP11B1, DGKQ, CACNA1H

Exact source: GO:0006704
